Organism: Danio rerio
Source: FishEnrichr library GO Biological Process 2018
Set type: genes annotated to a Gene Ontology biological process

Genes (12):
inpp5ka ppef2a spry4 dusp3b spry1 spry2 nf1b dusp6 inpp5kb dusp3a nf1a pebp1

Set: negative regulation of MAPK cascade (GO:0043409)
